Relations of Homo sapiens COLEC11 in curated interaction databases, through Pathway Commons

COLEC11 interacts with ALB (IntAct) [PMID 24174618, 32041782]; ART5 (BioGRID) [PMID 33961781]; ASB7 (IntAct/BioGRID) [PMID 26186194, 28514442, 33961781]; C1QTNF6 (IntAct) [PMID 32041782]; CDC6 (BioGRID) [PMID 26186194]; COL6A1 (IntAct/BioGRID) [PMID 26186194, 28514442, 33961781]; COL6A2 (BioGRID) [PMID 33961781]; COLEC10 (IntAct) [PMID 24174618]; COLGALT2 (IntAct/BioGRID) [PMID 26186194, 28514442, 33961781]; FBXO21 (BioGRID) [PMID 26186194]; HNRNPH1 (BioGRID) [PMID 26760575]; HSPA5 (BioGRID) [PMID 26186194, 33961781]; KLHDC2 (BioGRID) [PMID 26186194]; MASP1 (IntAct) [PMID 20956340, 24174618]; MASP2 (IntAct) [PMID 24174618]; MTFR1 (IntAct/BioGRID) [PMID 26186194, 28514442]; NELL2 (IntAct/BioGRID) [PMID 26186194, 28514442, 33961781]; PLOD2 (BioGRID) [PMID 33961781]; PLOD3 (BioGRID) [PMID 33961781]; RIGI (BioGRID) [PMID 32513696]; RPL23 (IntAct/BioGRID) [PMID 26186194, 28514442]; TIMP3 (IntAct/BioGRID) [PMID 26186194, 28514442]; TRIM68 (IntAct/BioGRID) [PMID 26186194, 28514442, 33961781].
COLEC11 is in a complex with COLEC10 (IntAct) [PMID 14681455, 20956340, 24174618, 25912189, 26489954].